CEBPB (CCAAT enhancer binding protein beta)
Homo sapiens, ChEA3 tissue library, endocrine glands

Content: genes co-expressed with the factor in samples of this tissue

Co-expressed genes (300):
LONRF2P1, GOLGA2P11, RP11-299H22.4, RP11-294C11.8, ARL14EPL, AC091813.2, CTD-2287O16.3, RP11-697E23.1, C11orf87, AC073109.2, RP11-618P13.1, RP11-294C11.7, OR4H6P, KLHL21, RP11-294C11.3, SGCZ, IL20, RP11-294C11.11, AC171558.1, ALX1, AC171558.2, RP11-95M15.2, ST13P12, RP11-299H22.3, MMP3,
NLRP10, RNASEH1P1, OR4Q1P, COLEC10, MAGEB1, NR1D1, RP5-1049G16.4, RP11-294C11.1, RMND5A, SPANXB1, RP11-651J20.1, HAUS6P2, AC171558.3, H1-6, IL13RA2, PRPF19P1, TARDBPP1, IRS2, NIPAL4, OR4N4, OR11J2P, LINC00431, MCTP1, RP11-341G5.2, RPS19P6,
SETP6, OR4F15, POTEM, RP11-983G14.5, TNRC18P1, RPL7P18, CPA4, CSN1S1, ZNF299P, RP11-81B23.1, PDE7B, OR4N3P, GADD45B, RFPL4A, MAGEC3, OR11J5P, RP11-78F17.3, FOXC2, RP11-193H5.2, CCDC144NL, CSN2, KRT34, SPANXC, RP11-983G14.2, TFF2,
CTD-2083E4.5, RND3, LVRN, RP11-69H14.9, NCOA3, NAA11, MYEOV, RNF103, TP53TG5, PTPRR, ACTR3BP4, AC139712.2, ZNF280A, SPANXD, CLDN14, ADORA2B, CTD-2010I16.1, CEACAMP8, CEP295NL, CBLIF, DKK3, CEACAMP6, FOXL1, AC093616.4, DDX43P1,
FOLR3, SPRY4, MAFG, KLF7, MMP1, GNPDA1, RP11-200A13.1, DKK1, TMCC1P1, HCG4B, AC009303.3, CCT5P1, PYDC2, CENPIP1, PALM2AKAP2, LHX1, NGF, CEACAMP10, PLPP4, RAB3B, CSF2, TSC22D2, EPG5, CYP4A22, ZBTB43,
RPS3P2, S1PR3, CRY1, RP11-294C11.9, ZNF335, RP11-472E5.3, AMTN, LITAF, UBE2V1P12, ANKRD33, ITPRIP, RPL18AP3, TMPRSS11F, OR11H3P, TPD52L3, MID1, CYCSP38, GABRQ, TRIML1, NF1P6, CSN3, DOK5, GPR150, RP11-170N16.2, OR2H2,
CTAG2, KLF7P1, BCLAF1P1, ANO3, SERTAD2, TRIML2, BACH1, GULP1, RP11-288C17.1, MPP3, FKBP15, NAP1L4P1, CTD-2533G20.1, RP11-781M16.1, SQSTM1, AC133644.3, HNRNPA3P9, DEFB1, STATH, SLC6A15, PSG11, RRAGC, CDK5R1, IL12A, MAPKAPK5P1,
POU3F1, DNMT3B, OR4F14P, SYS1, PSG6, MAGEB2, RP11-496I2.5, TNFSF9, HIVEP1, MSANTD2P1, RPP40P1, TEKT4, TIMP2, ANKRD50, ZNF296, ANKRD30BP1, MMP13, RPSAP52, AC005336.4, TMED7-TICAM2, CTD-2026D23.1, RPS8P10, SERPINB7, PSG3, SMCR8,
CARD18, RNF103-CHMP3, RP11-294C11.10, PRNP, SNX19P2, OR51J1, ADAM20P3, MAPK6, CYP4F11, DUSP4, PATL1, SOCS1, SPATA16, MYCT1, ULBP2, KDSR, SLFNL1, STX3, FNIP1, GTF2IP6, UNC5D, CTD-2102P23.1, TEX13B, SPANXA1, SPANXA2,
UBTD2, OR51A10P, KITLG, WTAPP1, RP11-59E19.3, OR51K1P, NR1D2, PHF2P2, VENTXP5, ZDHHC20P4, BRDTP1, PLEKHM1, FOXD1, TENT4A, NBPF21P, RASSF8, PSG7, SP4, CDH13, HEXA, GTF2IP3, EIF3FP1, RP11-278I4.1, XAGE1B, IL24,
DUSP10, NF1P11, GJC1, CREBRF, OSBPL8, ZSWIM6, SYT14P1, ABHD5, YOD1, PTGES3P5, EPHB2, OR11H13P, VAC14, POGLUT2P1, RPS20P15, PABPC1P7, AC068491.3, OTUD3, POU5F1P5, NF1P7, RPL21P133, SPATA31C2, MAT2A, VWC2L, RP11-345K9.3,
OACYLP, LRTM3, OR51B2, CSAG2, XAGE1A, HTN3, CTU1, PSMB3P2, ZNF519P3, RP11-526D8.7, DUSP3, RP11-669M2.2, FEM1C, AL356585.1, AL356585.2, PLCZ1, CSAG3, RP11-551G24.2, CTD-2501B8.1, SNAI1, ANGPTL2, NLRP3P1, FTH1P15, AC004231.7, BAGE2
